Organism: Homo sapiens
Source: CellMarker 2.0
Tissue: Undefined
Condition: Lymphoma

Marker genes (2):
- CD3D (CD3 delta subunit of T-cell receptor complex): experiment (PMID 34376672)
- CD4 (CD4 molecule): experiment (PMID 34376672)

Cell type: CD4+ T cell, Undefined, Lymphoma
Cell Ontology: CL:0000624
Papers: Chronological genome and single-cell transcriptome integration characterizes the evolutionary process of adult T cell leukemia-lymphoma. Nature communications 2021 (PMID 34376672)
